Organism: Homo sapiens
Source: Harmonizome dataset TargetScan Predicted Nonconserved microRNA Targets
Set type: microRNA
Association: target gene-microRNA associations predicted using nonconserved miRNA seed sequences
Measurement: association by computational motif search

Genes (743):
DSCC1, RGS7, SSBP2, ITM2B, CCDC148, IKZF3, GOLIM4, EYS, RSF1, MATR3, KRTAP3-2, ZMPSTE24, KLHL42, RSPO3, TMEM236, ANKRD30A, PSG9, NHERF4, SP100, CCDC144A, LAMTOR3, ADGRA2, MOB1B, SCFD1, LHX8,
CREM, GNPDA1, SRSF9, SPDYA, PSG6, OPRPN, DLGAP1, BOC, QRFPR, DDB1, ASCC3, PRAG1, VWA8, UTP14C, NFKBIA, RAG2, JPT1, GKAP1, C11orf87, RBIS, C12orf76, ALKBH8, CALB1, PTCD3, TMEM106B,
MRPL30, TNFRSF6B, CPD, ZNF226, ICE2, RBM11, COX17, COL25A1, RBM18, PLPPR1, COL9A1, KDELR1, TANK, NLRP8, CERK, MED6, CDC14A, BAZ1B, ARPC5, LARP1B, NEFH, TRAF6, NTM, ANGEL2, WNT2B,
MAF, NOL8, ZNF718, PDZK1, IGFBP7, MFAP5, ZNF451, SPP1, UBIAD1, TPMT, MATCAP2, ZNF518A, POMZP3, ARL17A, HFM1, PLCB1, SSH2, KCND2, LEFTY2, ADGRD1, NFKBIZ, TPST2, ZNF160, GTF2H2, PSG2,
TMF1, TBX22, GRSF1, SLC40A1, MME, MAGEF1, EBF1, LCT, SLC5A7, IFT38, F11, DCLK3, PPP2R1B, RABEP1, TNFSF13B, TRAPPC10, ABHD17A, ZNF582, TRIM24, DTWD2, DOP1B, NT5C2, DCHS2, CYBRD1, ERG,
NME9, NPL, LOC401052, PRPF18, KIFAP3, RPN2, LSAMP, GADL1, BCCIP, TPM3, ALCAM, GLIPR1, TIMM8B, NBPF11, DR1, CSNK2B, CD58, TMEM87A, SERPINE2, C2CD4B, TCF3, GTF2H1, SLC49A4, BPGM, CROT,
LRRC2, ATMIN, ACSM2B, ZNF660, SLC25A21, TMEM51, PSG11, COX11, TEX56P, HSFY1, FBXL5, ANKRD34B, HOXD13, HAS2, CACNA1D, LNX2, OGFOD1, MAP7D2, IQCH, CCDC87, QTRT2, SESN1, EIF4EBP2, TBC1D26, SLC35G3,
HSFY2, PSMC6, FNDC3B, DGKI, MAP2K6, AKR1D1, MAGEC1, FAM199X, SLC18A1, PIWIL4, CTSS, CDKAL1, PELI2, MAPK9, PSG5, ZNF197, AQP5, ZMYND8, BHMT, NBPF15, RAB27B, DIAPH2, ANAPC16, BCKDHB, INTS10,
GBP6, TSPAN19, ST7L, LYRM2, FAM111B, FLVCR2, ZNF658, FAM222A, MBNL1, TMPRSS11E, FLJ44635, ASGR2, ATP5MG, TRIM37, LRFN5, PIKFYVE, CCDC39, CMIP, MLANA, ALS2, C15orf40, FGF2, MPDZ, SERPINE1, DDX3Y,
TRIQK, MED4, MAP4, ANKRD46, CD200R1L, SIAE, GTF2H2C, PPM1N, SPAST, ANXA5, KLHL20, LOC100506422, SLC26A2, CBL, FAM81B, PLA2G5, EFCAB5, ATP6AP2, ZNHIT6, TESPA1, CA10, TMEM17, SRRM4, SFMBT1, DDX19A,
CCDC85A, RNF144B, SERTAD2, CXCL13, ZNF518B, FBXO9, WASF1, BMPR1A, FYB1, CAVIN2, DPF1, ZC3H14, TMCO1, GDF9, ATF6, KRT6B, ITPR2, ANKRD50, VPS33A, SLC17A8, HMCN1, RBM27, RTN4, MTMR6, PRSS16,
CLEC7A, GLO1, RBMS3, FCGR2B, SFPQ, SMARCA5, PKHD1, TAP2, ROBO2, HOXC8, PCDH15, LRRC10B, STON1-GTF2A1L, USP13, CYP11B1, KCNE2, ZNF212, BCAS2, CACNA1A, PLCH1, RNGTT, MMD, USP38, CEP152, POC1B,
ZNF502, ADGRG2, ERBIN, KRT222, C9, ZBTB39, DNAH12, NRBF2, CCBE1, SERPINF1, FAM241A, TSHZ2, EML5, TTLL7, ZGRF1, TRAT1, DDX3X, COBLL1, RNASE6, GAD1, ZNF879, TENM2, ALDH1B1, HIF1A, ATP7A,
TSHZ1, PTGS1, FMO2, NR2C1, VPS53, MTAP, STRAP, CD28, GLYAT, METAP1D, GJA1, BMP2K, ENPEP, WASL, ZNF211, SOX2, USPL1, VPS35, NEDD1, CNTLN, RALA, ZC3H10, CALHM1, DNAJC21, AGO2,
MEIOC, COP1, MTFR1, AMOTL1, HS2ST1, ILDR1, RTN3, FOXD4L1, MBOAT1, UNK, ADAMTS16, VCF2, UNC80, ING3, PRKACB, WASHC2A, SLITRK6, POGLUT2, MCU, ARFGEF3, NUDT11, SLC9B1, ME1, DBX2, TNFAIP8,
TP53BP2, FOXF1, ISCA1, PEAK1, RREB1, RRP7A, RHEX, IRX2-DT, ZNF704, EDN3, SATB2, MAN2A2, GIN1, CEBPB, MAGEB1, DKK4, PTPRC, METTL25, IL15RA, E2F3, NUFIP1, EPDR1, DHRS2, SLC29A3, ALOXE3,
STEAP4, MTDH, STOML3, TMEM132C, NFIC, JAM3, LIN7A, PPP2R2C, IP6K2, BLOC1S5, MUCL3, FBXO40, ZNF682, NF1, PLEKHH1, LGALSL, ABCB11, TOX3, GNAL, SLC25A32, ENPP1, ANKRD28, DENND6A, ACTR6, TMEM67,
TMEM237, LCORL, RER1, HNF1B, TTC7B, GORAB, COL4A4, CCRL2, MED19, PHLDB1, TMEM178A, CYLC2, EXO1, NHSL1, PLAUR, CREBZF, MARCHF8, ATG5, DAO, DMAC1, PLEKHG7, FLG, SLC26A10P, IGSF1, ANKUB1,
ST6GAL2, FUT1, CARD6, GP1BA, EDNRA, SLC35F6, RNASE11, CYP26A1, DNAJC27, APOL3, PARP4, DOCK8, KIF14, MAP4K5, PLA2G12A, ACSM2A, GRPR, TMEM213, CPEB3, TAFA1, LIMK2, RUFY3, ITPRID2, BTG4, DYNC1LI1,
C14orf119, SLC25A33, NPY2R, FBXO10, FBXL3, SYT6, KRTAP24-1, PERP, TCEA3, SVIP, SENP8, MBOAT2, WDR77, ZNF367, PKP1, MINAR1, IGDCC3, IGDCC4, THAP10, RNF217, LRRC19, FAM168B, RNFT2, ZSWIM6, NCAPG,
HPSE2, ZNF254, TIGAR, CCDC15, RAB39A, CPED1, MAPK10, SLC19A4P, C9orf57, ZNF626, TMSB4Y, PIGY, GHR, CP, KRT4, DAZAP1, SMARCE1, CCDC117, PDE1A, KDSR, MRGPRX2, SCP2, TMEM14EP, CRISP2, ATG4C,
PFN4, ABLIM1, UCP3, CDK2AP1, IARS2, GPC5, FNBP1L, TAGAP, GTPBP4, TM4SF1, MARF1, SCNN1G, SLC4A4, GPR37, PDYN, SLC2A10, TNFRSF9, CC2D2A, TNFAIP3, ZFHX2, VPS26B, EFCAB14, GPR4, FAM153CP, CCNJ,
ABHD5, MRGPRF, GTPBP8, ESRP1, PHYKPL, DIPK2B, MEX3B, DTNA, CYP2U1, AGFG1, C1QTNF7, OAS2, WDR73, MOSPD2, AKAP7, SNX16, EGFLAM, VASH2, GK, NABP1, PDGFB, ZDHHC23, PTBP3, SLC60A1, EPCAM,
COL1A2, CPLANE1, CCDC40, PTPN20, MDGA2, CLASP2, SPMIP8, TMEM33, MLIP, KDM4C, TMPRSS11D, CTSV, UTP25, KRTAP10-11, MAB21L4, ZNF583, GSTM3, CCDC186, MPPED2, TMCO4, ZNF277, CASZ1, PRELID3A, RIMKLB, IFT81,
ZNF70, BTBD7, ABCB5, PHAF1, SAA2, ADCY2, ANKRD65, TMEM41B, EHF, AMIGO2, CNKSR1, RIN2, RIPK1, ASB4, VDAC1, SUPT20H, TAB3, EDIL3, OSBPL1A, CD109, MFAP3, ABITRAM, IFT22, ARPP21, SLC4A10,
KCNMB2, SMPDL3B, VCL, TXNL4B, EPHX2, ZFYVE16, C19orf84, PRSS35, PAPPA, DGAT2L6, ZNF764, ME2, ZNF474, ESM1, FANCD2, PFKFB2, MS4A6A, QKI, CCDC93, TGFB2, CACYBP, OTULINL, TOM1L1, CDH17, ST8SIA4,
C11ORF48, C21orf91, SPTLC1, MTUS1, UPRT, HJV, UBA2, IRF8, ASCL1, PEX5L, NIP7, ENOPH1, ACSL3, STRN, RGL1, TSPEAR, SYT13, CELF4, NKTR, ARHGEF39, ZNF770, MAN1A1, PTPN11, ANKS1B, MTR,
PRKN, BRD3, DEPDC5, TRA2B, AJAP1, ZKSCAN7, PRRG4, AARSD1, HBS1L, PABPC5, GABRG1, ARPP19, TNFSF10, EGF, QPRT, ZNF397, ZDBF2, PDS5B, GNPNAT1, SDAD1, PLEKHA5, TIAM1, VPS50, LMO2, SLC20A1,
GCNT1, LPAR1, ADCYAP1, AFTPH, RPS6KA6, BSPRY, AMPD3, CTNND2, XRRA1, LINC02914, GTF2H2C_2, SERINC3, ADAMDEC1, SLC25A51, IL36G, ARL14EP, PTPRK, STXBP5L, WDR76, PLEKHA1, ZNF530, ARFGEF1, TAF2, EDA, TMEM212,
PHTF2, SLIT3, USP10, LAMA4, MRPS33, NRP1, CHST11, SLC25A27, TOR1AIP2, TENT5A, LRP6, ABHD15, DAAM1, UCHL5, ABCB10, VPS37A, PARPBP, ALDH1L1

Gene set: hsa-miR-4659a-3p
Link: http://www.targetscan.org/cgi-bin/targetscan/vert_70/targetscan.cgi?mirg=hsa-miR-4659a-3p
